Organism: Homo sapiens
Source: Harmonizome dataset HMDB Metabolites of Enzymes
Set type: metabolite
Association: protein-metabolite associations by manual literature curation
Measurement: association by literature curation

Genes (77):
ABCB4, APOA5, ARFGAP1, ATP10A, ATP10B, ATP10D, ATP11A, ATP11B, ATP11C, ATP8A1, ATP8A2, ATP8B1, ATP8B2, ATP8B3, ATP8B4, ATP9A, BDH1, CEPT1, CHKA, CHPT1, CLC, LCAT, LPCAT1, LPCAT2, LPCAT3,
LRAT, LYPLA1, LYPLA2, MOGAT2, PCTP, PCYT1A, PCYT1B, PEBP1, PEBP4, PEMT, PITPNA, PITPNB, PITPNM1, PITPNM2, PITPNM3, PLA2G10, PLA2G12A, PLA2G12B, PLA2G15, PLA2G1B, PLA2G2A, PLA2G2C, PLA2G2D, PLA2G2E, PLA2G2F,
PLA2G3, PLA2G4A, PLA2G4B, PLA2G4C, PLA2G4D, PLA2G4E, PLA2G4F, PLA2G5, PLA2G6, PLB1, PLCD3, PLD1, PLD2, PLD3, PLD4, PLD6, PLSCR1, PLSCR2, PLSCR3, PLSCR4, PLSCR5, PLTP, PNPLA6, PTDSS1, SCGB1A1,
SGMS1, SGMS2

Gene set: PC(20:3(8Z,11Z,14Z)/24:1(15Z))
Link: http://www.hmdb.ca/metabolites/HMDB08421
